# Mycbp2

Organism: Mus musculus
Source: miEAA, miRTarBase mature

microRNAs (2):
mmu-miR-136-5p mmu-miR-34b-5p
